Gene list: hsa-miR-330-5p
Species: Homo sapiens
Database: Harmonizome dataset MiRTarBase microRNA Targets
Link: http://mirtarbase.mbc.nctu.edu.tw/php/detail.php?mirtid=MIRT038231
Set type: microRNA
Association: target gene-microRNA associations from low-throughput or high-throughput microRNA targeting studies
Measurement: association by data aggregation

Genes (31):
ZYX, ZDHHC9, ARRB2, HSPA1B, TUFT1, VASP, RFT1, MYRF, CARD11, PRRC2A, ANXA5, SPTBN2, TRAPPC10, PFKL, IP6K3, RANBP10, BAD, IRS4, PFAS, CCT3, POMGNT1, LIF, FTSJ3, NHP2, STX1B,
KLHL9, IRAK1, ZNF462, RPL4, UBA2, PRKCSH
